Organism: Homo sapiens
Source: Gene Ontology annotations
Aspect: biological process
Evidence codes: IBA biological aspect of ancestor; IDA direct assay

Genes annotated directly (1):
- DAO (D-amino acid oxidase): involved in, IDA PMID:18544534; IBA

GO term: D-serine catabolic process
The chemical reactions and pathways resulting in the breakdown of D-serine.
Identifier: GO:0036088
Synonyms: D-serine breakdown; D-serine catabolism; D-serine degradation
Parent terms: is a D-amino acid catabolic process
